Relations of Homo sapiens HOXB6 in curated interaction databases, through Pathway Commons

HOXB6 interacts with AHCYL1 (BioGRID) [PMID 33961781]; AHCYL2 (IntAct/BioGRID) [PMID 28514442, 33961781]; ALX4 (IntAct/BioGRID) [PMID 20211142]; ANKHD1 (BioGRID) [PMID 33961781]; ANKRD17 (BioGRID) [PMID 33961781, 35271311]; C4A (BioGRID) [PMID 33961781]; CANX (BioGRID) [PMID 35271311]; CLK3 (IntAct/BioGRID) [PMID 25416956, 32296183]; CREBBP (BioGRID/HPRD) [PMID 11585930, 15269212]; CSNK2B (HPRD) [PMID 10327653]; DCAF10 (BioGRID) [PMID 33961781]; DCAF17 (BioGRID) [PMID 33961781]; DDOST (BioGRID) [PMID 35271311]; EP300 (HPRD) [PMID 11585930]; ERBIN (BioGRID) [PMID 33961781]; GGPS1 (BioGRID) [PMID 33961781]; GLUL (BioGRID) [PMID 33961781]; GPX1 (BioGRID) [PMID 33961781]; GYS1 (IntAct/BioGRID) [PMID 32296183]; HNRNPH1 (BioGRID) [PMID 26760575]; HNRNPL (BioGRID) [PMID 28611215]; HOXB7 (HPRD) [PMID 7729685]; ITFG1 (BioGRID) [PMID 25437307]; KBTBD6 (BioGRID) [PMID 33961781]; KBTBD7 (BioGRID) [PMID 33961781].
HOXB6 interacts with KCTD10 (BioGRID) [PMID 33961781]; KCTD9 (BioGRID) [PMID 33961781]; KRT15 (IntAct/BioGRID/HPRD) [PMID 16189514]; LRRC1 (BioGRID) [PMID 33961781]; MAPK14 (IntAct/BioGRID) [PMID 26186194, 28514442, 33961781]; NAGK (IntAct/BioGRID) [PMID 28514442, 33961781]; NEK6 (IntAct/BioGRID) [PMID 32296183]; NTAQ1 (IntAct/BioGRID) [PMID 32296183]; OST4 (BioGRID) [PMID 35271311]; PKNOX1 (HPRD) [PMID 7729685]; PLSCR1 (IntAct/BioGRID/HPRD) [PMID 16189514]; PRRC2A (BioGRID) [PMID 33961781]; PSME3 (BioGRID) [PMID 35271311]; RNH1 (BioGRID) [PMID 33961781]; S100P (BioGRID) [PMID 33961781]; SAT1 (IntAct/BioGRID/HPRD) [PMID 16189514]; SDE2 (IntAct/BioGRID) [PMID 24981860]; SLC15A3 (IntAct/BioGRID) [PMID 30833792]; SRPK2 (IntAct/BioGRID) [PMID 32296183]; TCEAL1 (IntAct/BioGRID) [PMID 20211142]; TCF21 (IntAct/BioGRID) [PMID 20211142]; TEKT5 (IntAct/BioGRID) [PMID 32296183]; TMED7 (BioGRID) [PMID 33961781]; TRAF7 (BioGRID) [PMID 33961781]; TRAPPC10 (BioGRID) [PMID 33961781].
HOXB6 interacts with TRAPPC14 (BioGRID) [PMID 33961781]; TRAPPC3 (BioGRID) [PMID 33961781]; TRAPPC4 (BioGRID) [PMID 33961781]; TRAPPC5 (BioGRID) [PMID 33961781]; TRAPPC6B (BioGRID) [PMID 33961781]; TRAPPC9 (BioGRID) [PMID 33961781]; USP44 (BioGRID) [PMID 32076268].